Transcription factor: ZNF277 (zinc finger protein 277)
Species: Homo sapiens
Database: ChEA3 tissue library, endocrine glands
Content: genes co-expressed with the factor in samples of this tissue

Co-expressed genes (300):
ZNF365 HMGB1P10 TBX18 BCL2L12 TK1 PSMC3IP CEP15 FUNDC2P2 PHF7 HOXC4 OR5BK1P IGLV3-15 CFC1B RP11-361M4.1 C2orf78 CSPG4P13 RP11-455B2.9 MTHFD1P1 NLRP2B FBXO31 CFC1 THA1P TIMM29 ADRA1D FRG1JP
AC005722.4 SPDYE15 AC006011.4 H4C8 RP11-546B8.1 TUBA4B DHRS4L1 PCDHGA3 SPRN SPDYE12 HNRNPA1P26 RP11-34P1.2 CCNB3 ZBTB10 FAM151B MTND4P26 RPL3P5 RP11-1023L17.2 PNOC RASA4CP LRRTM4 TBC1D25 CENPP PDE3A LRWD1
FABP7 MYL12AP1 RPL36P18 SHC4 ZDHHC19 GABRG2 RASA4DP ORC3 MTCO1P15 NAA16 RP11-193H5.7 H2AC11 MTCO1P42 H2BC12 MTCO1P18 EIF3FP3 E2F6 SERBP1P5 CHRM5 HAUS4 RPL7AP26 PZP2P LRRIQ3 CCNH ZFP1
TTLL6 SNTG2 VRTN DUS3L XKRX SPDYE11 WDR70 HSPD1P2 RP11-864N7.2 RP11-298I3.5 RPL7P8 NOS2P3 MTND1P15 STOML2 DHDDS PIGY RASIP1 H2BC17 ABCC2 APPBP2 AP1S2 TRPM1 ZFP37 PABPC1L2A CLCN3P1
ZNF764 RP11-174O3.1 OSR1 H2AC15 AC007318.5 H2AC13 SMG1P7 CELA2B TRIM21 AP000344.4 SIRT5 ZNF671 H2AC16 H3C7 H3C9P ADORA2A H2AC14 RPSAP11 PROCR H3C3 SEC63P1 SIAH3 B3GNT6 ZNF350 H2AC4
H3C2 SS18L2 HOXD8 HCCS H2BC9 PCSK1 MIER1 H4C2 MRPL52 H2BC4 H2BC13 MRPL11 RPS10P2 GNAT3 RP11-192H23.4 H3C1 TMPRSS11BNL LBP CAMK2D CKMT2 AGAP14P PCDHGB8P MAGEA9B H2BC5 KRT12
ADAM17 NPAT H3C13 H2AC7 MED31 KLF10 H3C8 ZNF776 TIMM9 H2BC12L H4C14 TSPYL3 H3C10 USP2 MUSK OTOGL RAB8B H4C4 GOLGA7B AHR H1-1 MAGEA1 ZNF717 HMCN1 POLR3C
ZNF14 AC009133.22 FAP UQCC4 OBP2A RBM34 NLRP11 RPL7P32 SESTD1 TIMM10 MPHOSPH9 H2BP1 RP3-407E4.4 RNF40 EGFL6 XPO4 TBX15 RP11-406H23.5 TSPAN8 RP11-560A7.1 MUC2 FBXO32 KRT75 PRXL2B SHISA6
AC012497.2 FBXW10 FSCN3 MAGEC2 CRYZP1 BCAS2 MMP16 H2AC17 EPHA5 TAF13 BTF3P2 TXK CPD PABPC1P11 STRIP2 DSCR4 GUSBP5 AC138623.1 ZNF410 RFNG HNRNPA1P29 PPP2R2B SCLT1 CNTNAP3 BPI
SUCLA2P2 PPP1R3C ZNF627 PHF13 RP11-272L13.4 RPSAP13 HBP1 NIPA2P1 H3C15 H3C14 CKS1BP3 H2AC18 FAM86EP RP4-814D15.1 ANKRD36BP2 CIDECP1 H2AC21 MARCKS ZNF385B FRG1HP GPNMB SAYSD1 NAMPT H2AC20 MDH2
CD70 IBSP MAGEA12 HACD2 TET1P1 RP11-405P11.1 SKA2 SNIP1 H2AC8 NUP153 RP11-959I15.1 SDR42E2 RP11-225N10.3 MRPS18BP2 GATC CFAP107 NFYB RP11-500M8.7 SPATS1 SEPTIN7P6 GCNT1P2 H2AC6 POFUT3 AC023128.2 ZNF845
SHLD1 NT5M ATP6V1F ATP2B1 PALM2AKAP2 MDFIC SLC25A41 LCORL AC073264.10 MC4R MYH13 FGF14 ZNF730 RPF1 CTDSPL2 CTD-2269E23.2 REV3L ZNF394 NDUFAF5 MRM3 FANCB RP11-461G12.2 MTRNR2L5 VPS26C SRPK2
